# SDQL

Organism: Caenorhabditis elegans
Source: WormBase anatomy annotations

Posterior lateral interneuron, process projects into ring

Genes expressed here (43):
- acr-2 (Acetylcholine receptor subunit beta-type acr-2): WBPaper00042164
- ahr-1 (Aryl hydrocarbon receptor protein 1): WBPaper00013450 | enriched, WBPaper00065841
- ani-1 (Anillin-like protein 1): WBPaper00046615
- ast-1 (Transcription factor ast-1): WBPaper00042519 | enriched, WBPaper00065841
- cam-1 (Tyrosine-protein kinase receptor cam-1): WBPaper00003851
- ceh-14 (LIM/homeobox protein ceh-14): WBPaper00060815
- ceh-20 (Homeobox protein ceh-20): WBPaper00042519; WBPaper00060123
- ceh-43 (Homeobox domain-containing protein;Homeobox protein ceh-43): WBPaper00042519; WBPaper00060123 | enriched, WBPaper00065841
- cho-1 (High-affinity choline transporter 1): WBPaper00049020; WBPaper00060815
- dyc-1 (Dystrophin-like protein 1): WBPaper00031344
- egl-21 (Carboxypeptidase E): WBPaper00005776
- egl-3 (Neuroendocrine convertase 2): WBPaper00004977
- egl-6 (G-protein coupled receptors family 1 profile domain-containing protein): WBPaper00032201 | enriched, WBPaper00065841
- exc-7 (RRM domain-containing protein): WBPaper00058767
- flp-12 (FMRF-Like Peptide): WBPaper00024197 | enriched, WBPaper00065841
- fmi-1 (Cadherin EGF LAG seven-pass G-type receptor fmi-1): WBPaper00037648
- gcy-35 (Guanylate cyclase domain-containing protein;Soluble guanylate cyclase gcy-35): WBPaper00024211; WBPaper00024217; WBPaper00060815 | enriched, WBPaper00065841
- inx-7 (Innexin;Innexin-7): WBPaper00034741
- lad-2 (Ig-like domain-containing protein;Neuroglian): WBPaper00031430; WBPaper00060815 | enriched, WBPaper00065841
- lgc-55 (Ligand-Gated ion Channel): WBPaper00033406 | enriched, WBPaper00065841
- lin-39 (Homeobox protein lin-39): WBPaper00060123; WBPaper00062521 | enriched, WBPaper00065841
- mab-5 (Homeobox protein mab-5): WBPaper00062521 | enriched, WBPaper00065841
- madd-2 (E3 ubiquitin-protein ligase TRIM9): WBPaper00036485 | enriched, WBPaper00065841
- mec-1 (BPTI/Kunitz inhibitor domain-containing protein;CRE-MEC-1 protein;Papilin): WBPaper00024622 | enriched, WBPaper00065841
- mig-5 (Segment polarity protein dishevelled homolog mig-5): WBPaper00028396
- mpz-1 (PDZ domain-containing protein): WBPaper00028370
- nck-1 (NCK (Non-Catalytic region of tyrosine Kinase) adaptor protein family): WBPaper00038275
- npr-1 (Neuropeptide receptor npr-1): WBPaper00005512
- pkc-1 (Protein kinase C;Protein kinase C-like 1B): WBPaper00001919
- scc-1 (Sister chromatid cohesion protein 1): WBPaper00005937
- ser-2 (G-protein coupled receptors family 1 profile domain-containing protein;Tyramine receptor Ser-2): WBPaper00006180; WBPaper00033406 | enriched, WBPaper00065841
- sprr-2 (Sex peptide receptor-related protein 2): WBPaper00056242 | enriched, WBPaper00065841
- srab-12 (Serpentine Receptor, class AB (class A-like)): WBPaper00024667
- tyra-3 (G-protein coupled receptors family 1 profile domain-containing protein): WBPaper00038234
- unc-17 (Vesicular acetylcholine transporter unc-17): WBPaper00049020 | enriched, WBPaper00065841
- unc-2 (Voltage-dependent calcium channel type A subunit alpha-1): WBPaper00006005
- unc-32 (V-type proton ATPase 116 kDa subunit a 1): WBPaper00004601
- unc-36 (Voltage-dependent calcium channel unc-36): WBPaper00027747
- unc-47 (Vesicular GABA transporter): WBPaper00050266 | enriched, WBPaper00065841 | partial, WBPaper00041608
- unc-7 (Innexin;Innexin unc-7): WBPaper00034741
- unc-8 (Degenerin unc-8): WBPaper00060815 | enriched, WBPaper00065841
- unc-86 (Transcription factor unc-86): WBPaper00001357; WBPaper00060123; WBPaper00060815
- unc-9 (Innexin;Innexin unc-9): WBPaper00034741

Genes expressed here: WBPaper00060123 (13):
- ceh-100 (Homeobox domain-containing protein)
- ceh-18 (Homeobox protein ceh-18;POU domain protein)
- ceh-21 (Homeobox protein ceh-21)
- ceh-38 (Homeobox protein ceh-38;One cut domain family member)
- ceh-39 (Homeobox protein ceh-39)
- ceh-41 (Homeobox domain-containing protein)
- ceh-44 (Homeobox protein cut-like ceh-44)
- ceh-48 (One cut domain family member)
- ceh-58 (Homeobox domain-containing protein)
- ceh-74 (Homeobox domain-containing protein)
- ceh-82 (Homeobox domain-containing protein)
- ceh-88 (Homeobox domain-containing protein)
- ceh-89 (Homeodomain-only protein)

Genes expressed here: WBPaper00060123 | enriched, WBPaper00065841 (4):
ceh-30 unc-62 zag-1 ceh-31

Genes expressed here: enriched, WBPaper00065841 (235):
acc-4, acs-1, aexr-3, akap-1, apa-2, arrd-17, B0207.10, B0207.2, B0207.7, B0403.10, B0563.6, best-23, bre-2, C01C4.3, C02B10.3, C07A9.12, C07C7.1, C08G5.6, C15B12.2, C15C8.5, C18E9.7, C25B8.8, C25H3.10, C26D10.6, C30B5.6,
C31B8.2, C33F10.4, C38C5.1, C39D10.11, C54E10.3, ceh-28, cest-19, clc-9, clec-53, clp-3, col-108, col-69, comt-1, D1081.12, D1081.4, dop-5, efn-2, egl-2, eva-1, exp-1, F07A11.5, F08G2.8, F10E7.9, F13D12.10, F16D3.6,
F20B6.4, F26G1.1, F26G1.15, F35D2.3, F36G3.3, F40A3.7, F44F4.15, F46C5.2, F46F2.4, F48G7.12, F49B2.6, F54C9.7, F55G1.1, F56F3.7, F59A3.8, F59F5.5, fbxb-85, flp-2, flp-6, flp-9, fox-1, frpr-14, frpr-19, frpr-6, gab-1,
gad-3, glb-24, glb-29, glb-7, glc-4, glr-5, gly-1, gmeb-2, gplb-1, gst-11, H03E18.2, H04J21.1, H14E04.2, H16D19.4, hecw-1, his-70, hot-2, hot-7, hst-3.2, htip-2, htrl-1, hum-5, igcm-2, ilcr-1, ins-17,
inx-1, K01A2.4, K01A2.5, K02E11.14, K04C2.7, K08C9.5, K09F6.10, K09F6.9, kvs-5, let-268, lgc-10, lgc-37, lgc-58, linc-38, linc-94, lron-14, lst-5, mab-21, mec-9, mig-1, mig-13, mig-39, mlt-9, mom-1, mom-5,
msrp-7, mtcu-2, mtq-2, nep-16, nep-21, nlp-10, nlp-20, nlp-35, nlp-49, nlp-64, nmur-1, npp-24, npr-13, npr-25, npr-3, npr-40, nrx-1, nssp-13, nssp-19, nssp-23, nssp-24, nssp-54, nssp-64, nssp-91, ntr-2,
odr-2, pamn-1, pax-2, pbo-5, pde-1, pdf-1, pigo-1, pop-1, pqn-13, pqn-16, pqn-62, pro-3, prp-17, pxf-1, pxn-1, qui-1, R02E12.12, R06F6.14, R07D5.2, R08F11.1, R13.6, rig-1, scl-23, sem-4, ser-6,
shk-1, sol-2, sra-10, sra-12, srab-14, srd-51, srd-8, srlf-17, srlf-24, srsy-2, srt-54, srv-27, sys-1, T05C1.2, T05E11.7, T05E11.9, T05E7.4, T10B5.4, T14G8.4, T16A9.5, T19A5.3, T21C9.11, T22F3.10, T22F3.11, T27A10.2,
tag-296, tbc-16, tsp-11, tsp-7, twk-14, twk-39, twk-48, twk-49, ubh-1, ubh-2, ubh-3, unc-104, unc-49, unc-77, unc-79, vap-1, W01B11.1, W03D8.3, W06B4.2, W07A12.8, Y106G6G.2, Y13C8A.4, Y17D7C.9, Y53F4B.51, Y54G11A.1,
Y54G11A.19, Y56A3A.41, Y67H2A.9, Y76B12C.9, Y7A5A.3, ZK1307.7, ZK265.7, ZK470.1, ZK616.1, ZK673.11

Identifier: WBbt:0004993
Parent terms: is a posterior lateral left ganglion; is a SDQ
